# TFAP2A (transcription factor AP-2 alpha)

Organism: Homo sapiens
Source: ChEA3 tissue library, adipose
Content: genes co-expressed with the factor in samples of this tissue

Co-expressed genes (300):
NKX2-6, COLEC10, MAGEA2B, GAGE2A, KRT81, GAGE2E, GAGE12C, GAGE12D, GAGE13, MAGEA1, TYRP1, MAGEA6, GAGE12F, GAGE12G, CT45A1, MGAT5B, MAGEC2, PAGE1, SPANXD, NPBWR1, IGHVII-44-2, MDK, DSCR4, MAGEA12, MAGEA3,
CSAG1, DRD2, FAM133A, PRAME, PKM, CYP26A1, NEFH, SLC27A6, CSAG2, IGHV7-40, SPANXB1, MAGEA11, MCIDAS, MEIOB, CT45A10, GAGE1, CT45A3, ITGA3, DLK2, MAGEC1, PLEKHG4B, TSPY5P, TRPA1, SPANXA1, SPANXA2,
PASD1, SPANXC, TGM2, GAGE12J, FOXR2, PRDM13, TUFMP1, MAGEA10, NPTX1, L1CAM, MAP3K9, RXFP3, CTD-2134P3.2, RP11-402P6.12, CT83, RP11-167P23.2, LHX1, RHOBTB3, RP11-215A19.2, LYPD6B, COX6CP13, DNER, EN2, CT45A5, CYP2S1,
ADRA1D, IGHVII-33-1, DSCR8, CCNJL, CD44, NKX2-4, PIEZO2, HTR7, C1QL1, UGT3A2, RP11-114H23.3, TUBA3C, CSAG4, GBX1, TPTE, STRA6, TP53TG3C, SAGE1, VENTXP5, MAGEA2, MRPL45P1, IGHV3-36, EEF1A2, RP3-407E4.4, FBXL21P,
ETV4, IGHVIII-38-1, NR1H4, HOMER2P1, CPA4, TMEM82, KRT86, CH17-53B9.2, CIMIP2C, TEX13C, STMN3, AC103563.3, TDRD9, CACNG7, GABRA3, F12, ZEB2P1, RP11-570J4.1, LZTS1, CACNG6, GAGE10, NLRP4, SSX6P, TOX2, GTSF1,
ABCC4, TUBB, ESX1, HS6ST3, CFAP77, KRT8P7, SYNGR3, CT47A7, RP1-273G13.2, ENPP7, TES, DLL3, CEACAM18, SEPTIN4, SCG2, ENO1, CELSR1, DIAPH3, DNAAF3, XAGE1A, RP11-408E5.4, BAGE5, GDF1, CACNG4, NPY,
CFHR4, DLK1, CCNB1, FAM8A2P, BAGE2, ITGA2, GAPDHP14, OSMR, NECTIN1, KIF20A, APBA2, HYOU1, ANKRD63, DEPDC1B, IGHV3-47, IGSF3, AC133551.1, CXorf49, CXorf49B, ARL14EPL, FLNA, DUX4L35, APOBEC3B, AC005336.5, NF1P10,
CTXN1, RMI2, GABRA2, SLC25A24P2, CDC25C, LL0XNC01-116E7.4, F2R, RARB, KCNH3, ACY3, HTR2C, DNAH5, RP11-313M3.1, RP4-595K12.2, RP11-341D18.2, TOP2A, HPRT1, GOT2, MYPN, SEL1L3, IGF2BP1, RP11-811I15.1, DKK3, KIF4A, ADGRE1,
RAB17, GINS1, SOX9, SFRP1, RP11-411G2.1, DAP, KRT18, TERT, PAFAH1B3, PPP2CA, AC103563.4, LAPTM4B, OR52E6, FTLP12, GBX2, PPM1E, HS6ST2, SLC45A2, RP11-298A10.1, TNFSF11, LMNB1, FZD9, RP11-540B6.3, ICAM5, GANAB,
HJURP, HSP90AB1, RP11-989E6.13, HCN2, TPX2, AGRN, IGLON5, APOBEC3F, PDIA4, B4GALNT4, SEPTIN8, C1QL4, HPCA, GPR156, MED15P6, VANGL2, PRNP, FAM169A, F2RL2, HSPA5, CT55, CCNO, CDCA5, ACOT7, RPS6P8,
HOXB9, TRIM62, FOXF1, HKDC1, LRRC73, TK1, DZIP1, TNFRSF11B, GNAO1, XAGE2, NXF2B, PDZD4, NBPF6, PVR, UBE2C, DGAT2L7P, RP11-540B6.2, CSAG3, B4GALNT1, RP11-462H3.2, FOXRED2, B3GNT3, QRFPR, SOX12, RHPN2,
MARCKSL1, IGHV3-38, SACK1D, APP, CCT5, SLC8A2, ODAD4, CH17-60O17.1, TEX15, EPOP, CCNB2, MAGEA5P, TAS2R38, ZG16B, CERS1, VAT1L, IGHV3-41, ALX4, ABHD17C, MAP7D2, HMGB3, C17orf100, CBX2, RIBC2, ESPL1
